Disease: Progressive Encephalopathy, with or without Lipodystrophy
Species: Rattus norvegicus
Database: Rat Genome Database disease ontology annotations
Description: Progressive encephalopathy with or without lipodystrophy is a severe neurodegenerative disorder characterized by developmental regression of motor and cognitive skills in the first years of life, often leading to death in the first decade.
Identifier: DOID:9007902
Synonyms: PELD
Parent terms: is a lipodystrophy; is a brain disease
Evidence codes: ISO sequence orthology

Genes annotated directly (1):
- Bscl2 (BSCL2 lipid droplet biogenesis associated, seipin): ISO from OMIM
